# TG(15:0/24:0/24:1(15Z))

Organism: Homo sapiens
Source: Harmonizome dataset HMDB Metabolites of Enzymes
Set type: metabolite
Association: protein-metabolite associations by manual literature curation
Measurement: association by literature curation

Genes (34):
PNLIPRP2, CPT1A, CES1, MOGAT1, PNLIP, PNPLA3, APOA1, LIPA, PNPLA4, APOB, APOE, MTTP, LIPE, DGAT2, MGLL, P4HB, CEL, PLB1, APOA5, PNLIPRP1, DGAT1, MOGAT3, CETP, APOC3, APOA4,
LIPC, MOGAT2, CPT2, LIPG, SLC27A1, CPT1B, LPL, LIPF, CD36

Link: http://www.hmdb.ca/metabolites/HMDB43147
